MP_INCREASED_SCHWANN_CELL_NUMBER
Mus musculus, MSigDB 2026.2.Mm, Mammalian Phenotype Ontology

greater than normal number of cells that sheath the axons of the peripheral nervous system

Exact source: MP:0010742

Members (6):
- Dhtkd1 (dehydrogenase E1 and transketolase domain containing 1)
- Hspg2 (perlecan (heparan sulfate proteoglycan 2))
- Lamc1 (laminin, gamma 1)
- Mpz (myelin protein zero)
- Pmp22 (peripheral myelin protein 22)
- Prx (periaxin)
